Organism: Homo sapiens
Source: Enrichr library UK Biobank GWAS v1
Set type: genes mapped to variants associated with a trait
Resource: https://www.ukbiobank.ac.uk/tag/gwas/

Genes (199):
SLC66A1LP, ZFHX4, BCKDHA, HOXC13, MVB12B, SOX13, EBF1, OPHN1, TCF4, SSPN, SIM1, MSN, TRPS1, HOXD9, ALX4, BABAM2, TMEM167A, KATNAL1, SUCNR1, PBX1, VGLL4, SLX4IP, CLINT1, TLE4, MEF2C,
STARD8, CUX1, CFAP299, DENND2A, TMEM131L, TET2, NSF, KIRREL3, ZEB2, MPDZ, SMG6, MYEOV, FOXD2, LGR4, TCHH, RORA, GLIS1, DKK2, ABRA, THADA, RHOBTB1, CENPW, SOX4, FIP1L1, SYBU,
FAF1, PAX1, PLEKHM1, RUNX1, ACD, ERRFI1, MYRF, TTC27, PAX3, PPP2R3A, KRT35, SYF2, MAF, SPRY1, CIROZ, HNRNPA3, ZC3H12B, SPAG17, MKLN1, MYO3B, TGFBR2, FYN, PDE11A, PDGFA, STON2,
PHLDA3, ARB2A, FAM9B, GSC, SH3PXD2B, MAGEH1, IQGAP1, CDKN2C, TLE3, BICRA, ULK4, TMEM74, YIPF4, GDAP2, AKAP1, L3MBTL3, ZBTB38, CORT, RORB, CPEB2, AUTS2, SARAF, MYOCD, FAM53B, SPIN4,
NRSN1, CEP112, ZBTB20, CTPS1, SLC39A9, CRYAA, HUWE1, PRR9, ZNF503, ANKRD50, CDKAL1, PLA2G15, ATG5, APCDD1, SP3, NR2F1, BCL2, ANGPT1, MTMR8, SHB, KRT71, FZD10, PTPRC, ZHX3, PIK3CB,
FAAH2, KLF8, PDE3A, DLL1, MRPS22, SPIN3, ETAA1, MXRA5, SIRAL2, EXOC2, ADAMTS16, SLC14A2, LRMDA, CMPK2, C1QL1, SKAP2, EFCAB8, PRDM6, ZNF618, BCL11A, LRP6, MEMO1, CDYL2, STH, TWIST2,
LIMA1, FAR2, GPC1, TRADD, SEPTIN2, KCNMA1, MRTFB, AMER1, PTHLH, GSDMC, ZFAND3, NUDCD1, RREB1, KLF15, TFAP2C, HDAC9, EPC1, OSBPL9, TTC32, MRPL28, CLIC5, HEPH, FGF5, TCF12, ATP11B,
LAMC3, DLG5, GORAB, RSPO2, ZNF462, ZNRF3, MEX3C, SEMA3D, ATF1, WNT10A, WARS2, FGD1, OFCC1, C1D, ZXDA, PREP, BGN, AR, EPB41L2, MBL2, EDA2R, FMN1, HAPSTR1, SUPT3H

Gene list: Hair/balding pattern 4 2395 4
